Gene list: TG(16:0/20:5(5Z,8Z,11Z,14Z,17Z)/18:3(9Z,12Z,15Z))
Species: Homo sapiens
Database: Harmonizome dataset HMDB Metabolites of Enzymes
Link: http://www.hmdb.ca/metabolites/HMDB44578
Set type: metabolite
Association: protein-metabolite associations by manual literature curation
Measurement: association by literature curation

Genes (34):
- PLB1 (phospholipase B1)
- APOB (apolipoprotein B)
- APOC3 (apolipoprotein C3)
- SLC27A1 (solute carrier family 27 member 1)
- LIPA (lipase A, lysosomal acid type)
- PNPLA4 (patatin like domain 4, phospholipase and triacylglycerol lipase)
- P4HB (prolyl 4-hydroxylase subunit beta)
- CPT1A (carnitine palmitoyltransferase 1A)
- DGAT1 (diacylglycerol O-acyltransferase 1)
- APOE (apolipoprotein E)
- MOGAT2 (monoacylglycerol O-acyltransferase 2)
- PNLIPRP1 (pancreatic lipase related protein 1)
- MTTP (microsomal triglyceride transfer protein)
- LIPG (lipase G, endothelial type)
- MOGAT1 (monoacylglycerol O-acyltransferase 1)
- CEL (carboxyl ester lipase)
- APOA1 (apolipoprotein A1)
- CPT1B (carnitine palmitoyltransferase 1B)
- LIPF (lipase F, gastric type)
- PNLIPRP2 (pancreatic lipase related protein 2 (gene/pseudogene))
- PNLIP (pancreatic lipase)
- CD36 (CD36 molecule (CD36 blood group))
- LIPE (lipase E, hormone sensitive type)
- APOA4 (apolipoprotein A4)
- CETP (cholesteryl ester transfer protein)
- DGAT2 (diacylglycerol O-acyltransferase 2)
- PNPLA3 (patatin like domain 3, 1-acylglycerol-3-phosphate O-acyltransferase)
- LIPC (lipase C, hepatic type)
- MOGAT3 (monoacylglycerol O-acyltransferase 3)
- APOA5 (apolipoprotein A5)
- CES1 (carboxylesterase 1)
- LPL (lipoprotein lipase)
- MGLL (monoglyceride lipase)
- CPT2 (carnitine palmitoyltransferase 2)
